10 pairs of ribs
Homo sapiens, Human Phenotype Ontology gene annotations

Presence of only 10 (instead of the usual 12) pairs of ribs.

Identifier: HP:0030300
Parent terms: is a Missing ribs

Genes with this phenotype in their diseases (1):
- SNRPB (small nuclear ribonucleoprotein polypeptides B and B1): cerebrocostomandibular syndrome (OMIM:117650, 2/16)
